Organism: Homo sapiens
Source: TFLink, small-scale evidence

Targets (13):
- IFNA1;IFNA13: inferred by curator [KEGG_via_DoRothEA, TRRUST]; PMID 27899662, 12242290, 21670437, 12077266, 29087512
- IFNA1 (interferon alpha 1): inferred by curator [TRRUST]; PMID 12242290, 29087512, 21670437, 12077266
- IFNA2 (interferon alpha 2): inferred by curator [KEGG_via_DoRothEA, TRRUST]; PMID 29087512, 17236232, 27899662
- IFNL1 (interferon lambda 1): inferred by curator [TRRUST]; PMID 17785777, 29087512
- NR1H4 (nuclear receptor subfamily 1 group H member 4): inferred by curator [TRRUST]; PMID 23372731, 29087512
- CD80 (CD80 molecule): inferred by curator [TRRUST]; PMID 29087512, 16237059
- IFNB1 (interferon beta 1): inferred by curator [KEGG_via_DoRothEA, TRRUST]; PMID 27899662, 17236232, 23906644, 22698399, 29087512, 22547704
- ATF4 (activating transcription factor 4): inferred by curator [TRRUST]; PMID 29087512, 21148039
- CXCL10 (C-X-C motif chemokine ligand 10): inferred by curator [TRRUST]; PMID 24701034, 29087512
- IFNL3 (interferon lambda 3): inferred by curator [TRRUST]; PMID 17785777, 29087512
- IFNL2 (interferon lambda 2): inferred by curator [TRRUST]; PMID 17785777, 29087512
- IFNA13 (interferon alpha 13): inferred by curator [TRRUST]; PMID 29087512, 12077266
- CCL5 (C-C motif chemokine ligand 5): inferred by curator [TRRUST]; PMID 10385645, 29087512

Transcription factor: IRF7 (interferon regulatory factor 7)
